Organism: Saccharomyces cerevisiae S288C
Source: Saccharomyces Genome Database phenotype annotations

Genes whose perturbation gives this phenotype (1):
- TRA1 (histone acetyltransferase TRA1): null, classical genetics, inability to use the fatty acid myristate as carbon source PMID:36315064

Phenotype: utilization of carbon source: absent (tetradecanoate)
Parent terms: is a utilization of carbon source: absent
